# CTXN1

Organism: Homo sapiens
Source: miEAA, NPInter mature

microRNAs (5):
- hsa-miR-124-3p
- hsa-miR-149-3p
- hsa-miR-3141
- hsa-miR-3202
- hsa-miR-4283
